Organism: Homo sapiens
Source: Enrichr library DepMap CRISPR GeneDependency CellLines 2023
Set type: genes whose CRISPR knockout reduces the fitness of a cancer cell line
Resource: https://depmap.org/

Genes (536):
IBA57, CTDNEP1, LEMD2, ASPM, SHOC2, LENG8, ERAL1, RAB35, MRPL51, ADAT3, SLC25A10, QRSL1, SPTSSA, PSPC1, MRPL14, KIAA1143, ATP23, DLST, NDUFA5, ZC3H13, MRPS35, RMND5A, MCMBP, NDUFB8, ELOF1,
GOLM2, OS9, UQCRQ, POM121, ISCA1, PTK2, TPRKB, GOLGA8M, NDUFA13, OR6C6, TSC2, FLVCR1, SLC38A2, MRPL47, IRX3, RRAD, DROSHA, CHKA, DARS2, XRCC1, GOLGA8R, VPS45, PIK3CA, LEO1, COX19,
PTBP1, COX15, SPPL2C, TRIP12, CDH3, SOX9, NAMPT, NCOA4, TMEM97, DUSP6, STK11, PEX1, LDB1, TOX4, PTDSS1, LST1, TM2D1, XKR8, COQ2, CYB5R4, RBIS, UCHL5, CREB1, FMNL1, ATXN10,
QRICH1, OGA, ATP5PO, DDA1, KATNB1, FAM229A, KCNA10, RB1CC1, RPIA, STRIP1, UQCC3, SLC4A7, AIFM1, STUB1, MTR, PRUNE1, LIAS, KLF16, DUXA, FASTKD5, POLG2, MRPL19, SUGP2, COA6, KXD1,
HNRNPR, YEATS2, DNAJC19, EEFSEC, DPY30, WARS2, ZBTB12, LAMTOR4, FZR1, NDUFAF7, NFYA, MRPL54, AMY2A, MRPS26, NDUFV1, C9orf78, SLC25A51, CEP85, HAPLN2, COA7, ITGAV, PDCD6IP, EEF1AKMT3, MAPKAP1, RARS2,
IMPDH2, PAGR1, FERMT2, VOPP1, APC, OR10T2, UQCRB, ERN2, MRPL16, DDX19A, GPR179, SEPHS2, IGF2BP2, TPM4, MET, BAP1, OTP, HARS2, SREK1IP1, TAF6L, MRPL3, MYBL2, ATP2C1, SSBP4, PGPEP1,
YWHAG, B3GNT2, ARL4D, SAP130, GZMH, SFTA2, PTPN1, CDS2, SDHAF2, NDUFA1, COA5, PEX6, COX10, C17orf58, SP3, UBIAD1, CFC1, CAMSAP2, MRPS7, SP1, MTRF1L, TRMT10C, ELMO2, GOLGA8N, NDUFS7,
ATAD5, KMT2D, GART, DAXX, MZT2A, TMSB10, COASY, EARS2, TWF1, MGAT2, SLC39A10, RAC3, OTUD5, TKT, NDUFA9, STAMBP, PGM3, TADA3, GTPBP10, CERS2, DICER1, BARD1, CCDC12, PRRC2A, C1QTNF4,
MRPS18B, UBA6, NDUFA10, TUBB4B, LRRC37A3, UMPS, MRPL20, TEFM, SSBP1, ZBTB7A, ATP5PF, KRAS, POLQ, THAP5, ACAD9, MIPEP, RBM10, PRDX2, WASHC5, WASHC3, MRPS30, MRPL15, IPPK, DEFB129, MRPL24,
TROAP, COMMD3, MAEA, HNRNPF, MYB, CNOT11, PTMS, REV3L, LYRM2, HAPSTR1, THRAP3, CEBPB, RNF168, ATIC, IDH3A, MRPL28, MIOS, TRIM9, PTCD1, TMEM242, H2AC7, CS, MT1G, ARID4B, P3H1,
LIG1, ZNF469, RAB6A, MRPS27, LDLR, DPH1, NDUFAF5, WHAMM, CCIN, MRPS6, POLR3D, LSM12, NARS2, TACC3, TIPRL, GDF1, EPS8L3, USF2, FOXO3, NFKBIE, MRPL40, CXXC1, COX4I1, GOLGA6B, FKBP1A,
MRPS17, MRPS2, CD276, CENPF, WBP4, TIMMDC1, SLC7A1, SLC35A1, PDS5A, ATP13A1, CNTNAP3B, LIG3, SQOR, OR4D9, CUL2, BCDIN3D, MRPL23, NISCH, DNAJA1, DOLK, NDUFA2, SGPP1, GFM1, UQCR10, KIF27,
COMMD8, NCKAP1, NUP58, PNKP, GLRX5, CYB5B, ENSA, COX5B, TUBG2, BRD2, NSUN4, HSPA6, PROCA1, MRPS25, PDSS1, PEF1, SETD1B, CMIP, CNOT9, CSH2, SMIM7, SLC20A1, UBE2Z, MTCH2, MRPS31,
NDUFA6, HIGD2A, PPP1R3E, NUTM2A, SUZ12, HSF1, SLC7A5, NDUFAF4, BIRC6, SAMHD1, TFAP4, RPRD1B, GCSH, CIMAP3, MIX23, ATP1B3, RANBP10, NUP188, PGP, ADSS2, AARS2, SDHB, NDUFB4, KRTAP4-9, BCS1L,
GATC, CMAS, SMIM3, PYGO2, RABIF, COX6C, SETDB1, XRCC2, MRPL22, ISYNA1, LGALS9B, TM6SF2, HDAC7, SMARCA2, DNLZ, KIF2A, PI4KB, CPOX, KDM8, LENG1, NDUFS2, RANBP1, UBA5, TFB1M, HSD17B10,
CEP55, NUBPL, UAP1, GGNBP2, MRPS9, TSEN34, UGP2, MYO9B, PPCDC, COX6B1, RAPGEFL1, NDUFA8, MYO15A, IGLON5, PPME1, NDUFA3, DLD, WWTR1, CAD, VPS39, CDH5, FARS2, KIFBP, SEPTIN2, UFL1,
EMC4, DHODH, ZEB2, WDR26, ATP5MG, MLX, ECSIT, VTI1B, GGTLC1, LARS2, SINHCAF, YME1L1, GADD45GIP1, GOLGA6D, TWNK, RNF40, PYM1, CYC1, PRORP, H2AC8, HEMK2, NDUFS1, FAM174C, IL1R1, BET1,
RAB43, H1-2, STAT5A, ITPK1, SCAF4, TOR1AIP2, VPS52, SQLE, DNAJC13, PYURF, KCTD10, LIN9, BCAR1, WSB2, NDUFV2, RELA, UBE2H, TLCD1, SLC3A2, SEPTIN11, KDSR, NSMCE2, LCMT1, LAMTOR5, CKAP2L,
SUCLA2, VPS16, COX11, ITGB5, METTL17, NSRP1, NFE2L3, NUP35, NRBF2, PRPF39, MRPS15, DTD2, MRPS28, RANBP3, LHX1, MRPL50, GGCX, ORC3, FPGS, SPATA31A7, MARCHF9, VPS54, NFRKB, RRAGC, CKS2,
DET1, TRAF6, EIF2AK4, GATAD2A, DCAF6, PPP2R2A, ASH2L, NME2, RMND1, CCDC6, PIGH, CAND1, NEUROG3, RAB10, MXRA7, SLC35A2, TRMT6, DCTN1, RAB7A, GPAT2, PFAS, RTRAF, RFK, TRUB2, EGR2,
SCO1, SMS, NDE1, OR10C1, PABIR1, H3C4, PPP6C, YPEL1, ELF2, CCDC93, TCERG1, MRPL17, MGAT1, FAF2, NDUFS3, MIP, KIF14, EP300, ARPC2, H4C7, EIF4EBP2, NAA35, NFATC2IP, COG4, UFC1,
NPEPPS, ZNF593, PSMG1, MTERF3, FOSL1, MRPL18, NDUFB6, WAC, COP1, STARD7, CNOT7

Gene set: MOR/CPR
